Organism: Rattus norvegicus
Source: Rat Genome Database disease ontology annotations
Evidence codes: ISO sequence orthology

Genes annotated directly (2):
- Cxcr2 (C-X-C motif chemokine receptor 2): susceptibility, ISO PMID:22325052
- Rbp4 (retinol binding protein 4): ISO PMID:20163326

Disease: acute pyelonephritis
Identifier: DOID:559
Parent terms: is a pyelonephritis
